# MP_ABNORMAL_SPINAL_NERVE_MORPHOLOGY

Organism: Mus musculus
Source: MSigDB 2026.2.Mm, Mammalian Phenotype Ontology

any structural anomaly of the any of the 31 paired peripheral nerves formed by the union of the dorsal and ventral spinal roots from each spinal cord segment

Members (108):
Adgrg6, Agtpbp1, Aire, Alpl, Als2, Apoe, Atp2b1, Bax, Cacna1s, Cacna2d2, Cd86, Cfap276, Chat, Chn1, Chrng, Clip3, Clp1, Cox6a1, Cpeb4, Cux2, Dhtkd1, Dll1, Dll3, Dock3, Dst,
Ebf2, Ecel1, Ednrb, Egr2, Erbb2, Erbb3, Etv1, Fig4, Folh1, Gabbr1, Galc, Gan, Gars1, Gdnf, Gfra1, Glrb, Hgs, Hoxa10, Hoxb8, Hoxd10, Hoxd3, Hspb8, Lama4, Large1, Lbx1,
Lgi4, Lmna, Lmnb1, Lpar1, Lpin1, Lrp4, Mdga2, Mecom, Megf8, Mpz, Mtmr2, Musk, Mycbp2, Ndrg1, Nefh, Nefl, Nefm, Nfasc, Ngf, Ngfr, Nrarp, Nrdc, Nrg1, Nrp1, Ntn1,
Opa1, Pcdha9, Pla2g6, Plxna4, Pou3f1, Psap, Rab18, Rhot1, Rnd3, Rrm2b, Runx3, Sbf1, Scarb2, Scn8a, Scyl1, Sema3a, Serpine2, Slc12a6, Slc5a3, Smad1, Sox10, Sptbn4, Srrm4, Stac3, Stmn2,
Tbce, Tbx18, Unc5c, Uncx, Usp14, Vcl, Vegfa, Vps54

Exact source: MP:0001077
